Muscle eye brain disease
Homo sapiens, DisGeNET, curated associations

UMLS: C0457133
Class: Disease or Syndrome

Associated genes (14):
- POMGNT1 (protein O-linked mannose N-acetylglucosaminyltransferase 1 (beta 1,2-)): score 0.70; CTD, ORPHANET; 1 papers
- LARGE1 (LARGE xylosyl- and glucuronyltransferase 1): score 0.61; CTD, GENOMICS_ENGLAND, ORPHANET; 2 papers
- POMT2 (protein O-mannosyltransferase 2): score 0.53; CTD, ORPHANET; 2 papers
- FKRP (fukutin related protein): score 0.53; CTD, ORPHANET; 2 papers
- FKTN (fukutin): score 0.52; CTD, ORPHANET; 1 papers
- POMT1 (protein O-mannosyltransferase 1): score 0.51; CTD, ORPHANET; 2 papers
- B3GALNT2 (beta-1,3-N-acetylgalactosaminyltransferase 2): score 0.51; CTD, ORPHANET; 1 papers
- GMPPB (GDP-mannose pyrophosphorylase B): score 0.50; CTD, ORPHANET; 1 papers
- DAG1 (dystroglycan 1): score 0.38; CTD; 0 papers
- RXYLT1 (ribitol xylosyltransferase 1): score 0.30; CTD; 0 papers
- B4GAT1 (beta-1,4-glucuronyltransferase 1): score 0.30; CTD; 0 papers
- POMK (protein O-mannose kinase): score 0.30; CTD; 0 papers
- POMGNT2 (protein O-linked mannose N-acetylglucosaminyltransferase 2 (beta 1,4-)): score 0.30; CTD; 0 papers
- CRPPA (CDP-L-ribitol pyrophosphorylase A): score 0.30; CTD; 2 papers
